Organism: Homo sapiens
Source: Enrichr library Rummagene signatures
Set type: gene sets mined from supplementary tables of open-access papers
Resource: https://rummagene.com/

Labelled down (396):
AAMP, ACSL3, AFAP1, AGPAT3, AKAP4, ALDOC, AMBN, ANKRD44, ANTXR1, AOC3, AREG, ARF5, ARL6IP5, ART5, ASB2, ATP10D, ATP4B, ATP6V0D2, AUH, AURKAIP1, BCL3, BDNF, BHLHE41, BOD1L1, BOLA1,
C1QBP, C1QTNF5, CA5A, CA9, CBR3, CBX3, CCDC127, CCDC68, CCL22, CCR9, CD14, CD22, CDC23, CDKN2AIP, CEACAM1, CEACAM5, CEACAM6, CEACAM7, CEMIP, CEP19, CHML, CHPT1, CHSY1, CIAO1, CLDN2,
CLEC14A, CLEC1A, CMKLR1, CNOT11, CNOT12, COL11A2, COLGALT2, CPED1, CPLX1, CRACR2A, CRISPLD2, CSF2, CSH1, CSH2, CSHL1, CST7, CTH, CTU1, CXADR, CXCL10, CYB5R2, CYP1B1, CYTH4, DBP, DDIT4,
DENND10, DENND10P1, DENND2D, DERL1, DIP2C, DMBT1, DMRT3, DRAM1, DRP2, DUSP6, DYSF, EDN1, EFEMP2, EFTUD2, EIF2S1, EIF5A2, ENPP1, FAM20C, FAM3C, FAM50B, FBXL2, FKBP6, FMNL1, FXYD2, FZD2,
GDF15, GEM, GH1, GH2, GLCCI1, GMEB1, GPD1, GPR6, GRPR, GSN, H6PD, HAS2, HCAR2, HCAR3, HCN2, HHIP, HKDC1, HMGB3, HOXB2, HOXB7, HOXD1, HS1BP3, HS3ST3B1, HSPB6, ICAM1,
IGFBP3, IGLON5, IL6, IMMP1L, INHBA, IRGC, ISM1, ITGA6, ITGB8, JAG1, JMJD4, KCNN4, KDM4B, KDSR, KIAA1191, KLRC1, KLRC4, KLRC4-KLRK1, KLRK1, KRT33A, KRT80, KRTAP10-1, KRTAP10-10, KRTAP10-11, KRTAP10-12,
KRTAP10-2, KRTAP10-3, KRTAP10-4, KRTAP10-5, KRTAP10-6, KRTAP10-8, KRTAP10-9, KRTAP13-2, KRTAP13-4, KTI12, L1CAM, L3HYPDH, LACC1, LBH, LDHB, LIFR, LIMS1, LIPF, LMAN1L, LMAN2, LMO1, LOX, LOXL4, LPAR4, LRIG1,
LRP5, LYPD6B, MACF1, MAL2, MAP3K3, MAP3K5, MAT2B, MATN3, MC5R, MEST, METTL15, METTL15P1, MEX3D, MFRP, MMP14, MNMIP1, MOXD1, MRGPRD, MROH6, MRPL52, MRPS7, MS4A8, MSANTD2, MSRB2, MTDH,
MTFP1, MTNR1A, MXI1, MXRA7, MYBL1, MYH9, MYO9A, NCKAP5L, NDRG1, NFE2L3, NNMT, NOB1, NPC1L1, NT5E, NUAK1, NXNL2, NYAP1, NYNRIN, OLFML2A, OPA3, OR2L2, OR2L3, OR2L5, OR2L8, OR5P2,
OR5P3, ORMDL1, OVCH2, PCDHB13, PCDHB14, PCDHB16, PCDHB8, PDE1C, PDGFC, PEBP1, PECAM1, PER1, PFN4, PGLS, PGM2, PGRMC1, PHF5A, PHLDA2, PHLDA3, PIGC, PIP4P2, PLAC8, PLEC, PLEKHA3, PLXNA1,
PLXND1, POC1B, PODXL, POGLUT1, POU3F2, PPFIA4, PPIF, PRADC1, PRAG1, PRB1, PRB2, PRB3, PRB4, PRH1, PRH2, PRSS1, PRSS2, PRSS3, PRSS3P2, PSG1, PSG3, PSG4, PSG6, PSG7, PSG8,
PSG9, PSIP1, PSPH, PTPN9, PTPRM, PUDP, PWWP2B, PXYLP1, QKI, QPCTL, RAB27B, RAB32, RAB43, RASA4, RASA4B, RASD1, RB1CC1, RBL2, RBM24, RBM48, RBPJ, REEP3, RFX3, RFXAP, RGS9,
RMI2, RNASE13, RPRM, RSRP1, S100A4, SARDH, SATB1, SBK1, SCN5A, SDCBP2, SEC23A, SELPLG, SEMA3C, SEMA7A, SENP2, SERINC2, SERPINE2, SERTAD2, SERTAD3, SF3B5, SGK2, SGMS2, SH3PXD2B, SHOC1, SKAP1,
SLC14A1, SLC16A2, SLC25A36, SLC2A14, SLC2A3, SLC35B4, SLC46A3, SLC67A2, SLC7A11, SLCO4A1, SMAD7, SNRPE, SOX1, SPNS2, SPRED3, SPTLC3, SUSD3, TACR2, TAF7, TBC1D22A, TBC1D4, TBC1D5, TCAF1, TENT2, TFAP2A,
TGFB2, THBS1, THEMIS2, THG1L, TIMM13, TIMP3, TLR7, TMED6, TMEM120B, TMEM200B, TMEM222, TMEM270, TMEM45A, TMTC2, TNFAIP2, TNFSF18, TNS3, TNS4, TOB1, TOMM20, TOR1AIP2, TSC22D1, TSC22D2, TSPAN8, UACA,
UBE2E2, UBQLN3, UXS1, VEGFA, VIPR1, VLDLR, WDR1, WNT7B, WWC2, XCL1, XCL2, XK, YPEL1, YPEL3, ZBTB38, ZFAND6, ZFP36L2, ZMAT1, ZNF431, ZNF704, ZNF771

Gene list: PMC3599769-1479-5876-11-57-S9.xlsx-Sheet1-Supplementary Table 8 List Of Genes Down-Regulated In miR-375 Mimic Transduced MDA-MB-231 Cells
Study: PMC3599769
